Organism: Mus musculus
Source: Alliance of Genome Resources disease annotations
Evidence codes: IEA electronic annotation

Associated genes (1):
- Spata16 (spermatogenesis associated 16): implicated via orthology, IEA based on SPATA16 (Hsa)

Disease: spermatogenic failure 6
A male infertility characterized by autosomal recessive inheritance of globozoospermia that has material basis in mutation in the SPATA16 gene on chromosome 3q26.
Identifier: DOID:0070167
Synonyms: SPGF6
Parent terms: is a autosomal recessive disease; is a male infertility due to globozoospermia
